protein-N-terminal glutamine amidohydrolase activity
Schizosaccharomyces pombe, Gene Ontology annotations

Catalysis of the reaction: N-terminal L-glutaminyl-[protein] + H2O = N-terminal L-glutamyl-[protein] + NH4+. This reaction is the deamidation of an N-terminal glutamine residue of a protein.

Identifier: GO:0070773
Synonyms: NtQ-amidase activity
Parent terms: is a hydrolase activity, acting on carbon-nitrogen (but not peptide) bonds, in linear amides; is a catalytic activity, acting on a protein
Aspect: molecular function
Evidence codes: IBA biological aspect of ancestor; IEA electronic annotation

Genes annotated directly (1):
- nta1 (protein N-terminal amidase nta1): enables, IEA; IBA
